Organism: Rattus norvegicus
Source: Gene Ontology annotations
Aspect: molecular function
Evidence codes: ISO sequence orthology; ISS sequence or structural similarity

Genes annotated directly (1):
- Ppip5k1 (diphosphoinositol pentakisphosphate kinase 1): enables, ISS; ISO

GO term: inositol-1,3,4,5,6-pentakisphosphate kinase activity
Catalysis of the reaction: ATP + 1D-myo-inositol 1,3,4,5,6-pentakisphosphate = ADP + diphospho-1D-myo-inositol tetrakisphosphate. The isomeric configuration of diphospho-1D-myo-inositol tetrakisphosphate is unknown.
Identifier: GO:0000827
Parent terms: is a phosphotransferase activity, phosphate group as acceptor; is a inositol phosphate kinase activity
